Organism: Drosophila melanogaster
Source: FlyBase phenotype annotations (phenotypic class, or the anatomical structure affected)

Genes whose perturbation gives this phenotype (28):
- esc (extra sexcombs): esc<KG07463> (ectopic); esc<1> (ectopic)
- E(z) (Enhancer of zeste): E(z)<28> PMID:2341036; E(z)<5> PMID:2341036; E(z)<12> PMID:2341036; 2 more
- sxc (super sex combs): sxc<1>
- crm (cramped): crm<7> PMID:9310333
- cg (combgap): cg<1> PMID:10976041
- Pcl (Polycomblike): Pcl<17>; Pcl<10> PMID:9256357; Pcl<11>; 9 more
- ss (spineless): ss<asnB>
- Scr (Sex combs reduced): Scr<T1> (male) PMID:1683847; Scr<Wrv6> (male) PMID:17246168; Scr<T2> (male) PMID:1683847; 28 more
- Pc (Polycomb): Pc<12>; Pc<17>; Pc<14>; 54 more
- hth (homothorax): hth<Meis1-P2> (somatic clone) PMID:11520984
- mxc (multi sex combs): mxc<G43> PMID:9691040; mxc<G43> PMID:11262242
- pho (pleiohomeotic): pho<b> (P-stage) PMID:8313991; pho<c> (P-stage) PMID:8313991
- ph-p (polyhomeotic proximal): ph-p<40> (ectopic); ph-p<410> PMID:11262242; ph-p<410> PMID:7958995; 5 more
- Psc (Posterior sex combs): Psc<1> PMID:11262242; Psc<1>; Psc<1> (ectopic)
- mor (moira): mor<2> (somatic clone) PMID:9256357; mor<1> (somatic clone) PMID:9256357; mor<4> (somatic clone) PMID:9256357
- eff (effete): eff<mer4> PMID:11732091
- wupA (wings up A): wupA<hdp-2> PMID:410901
- Antp::Scr: Antp::Scr<K17.hs> (ectopic) PMID:8101003; Antp::Scr<AmSC.hs.Tag:MYC> (ectopic, heat sensitive) PMID:7900989; Antp::Scr<K26.hs> (ectopic) PMID:8101003
- Parg (Poly(ADP-ribose) glycohydrolase): Parg<27.1> PMID:14676324
- Scm (Sex comb on midleg): Scm<D1> (male) PMID:35666088; Scm<D1> PMID:11262242
- mir-8 (mir-8 stem loop): mir-8<jk22> PMID:22174085
- ph-d (polyhomeotic distal): ph-d<4> PMID:7958995; ph-d<2> PMID:7958995; ph-d<401> PMID:7958995
- Asx (Additional sex combs): Asx<unspecified> (male)
- Ubx (Ultrabithorax): Ubx<1> (ectopic, somatic clone) PMID:6961417; Ubx<bx-34e>
- Antp (Antennapedia): Antp<Ns-rvC3> (somatic clone) PMID:6961417; Antp<R> (ectopic) PMID:7882980; Antp<PW> (ectopic) PMID:7882980; 14 more
- Mhc (Myosin heavy chain): Mhc<S1> (heat sensitive) PMID:15051736; Mhc<S2> (heat sensitive) PMID:15051736
- uex (unextended): uex<1>
- RYBP (Ring and YY1 Binding Protein): RYBP<Δ55> PMID:18562658

Further genes annotated to more specific terms (37):
Abd-B ac amos app bab1 ci ctp dac dachs DCTN1-p150 Dll dsh en ex fu Gug hh hry klu l(1)63 l(2)gd1 N pb Poxn ptc
pyd Ras85D RasGAP1 S sc sgg shi sno tsh Vang wg y

Phenotype: mesothoracic leg
Leg of the mesothoracic segment.
Identifier: FBbt:00004685
Synonyms: middle leg; midleg; second leg; T2 leg
Parent terms: is a leg; is a ventral ectoderm derivative; part of adult mesothoracic segment
Child terms with annotated genes: mesothoracic leg sensillum (25); mesothoracic coxa (2); mesothoracic tibia (13); mesothoracic femur (8); mesothoracic tarsus (26); mesothoracic leg anterior compartment (2); mesothoracic leg posterior compartment (2)
